adult fruitless pIP-a (female) neuron
Drosophila melanogaster, Alliance of Genome Resources curated wild-type expression

Adult female fruitless neuron that develops from neuroblast DL2 (CP3) (Ren et al., 2016) and has its cell body in the posterior inferior protocerebrum (Yu et al., 2010). In the brain, it has arbors in the lateral protocerebral complex (Yu et al., 2010). It descends to the ventral nerve cord, where it has presynaptic terminals in all three thoracic neuromeres (Cachero et al., 2010; Yu et al., 2010). There are approximately 3 of these cells per hemisphere (Ren et al., 2016).

Identifier: FBbt:00110479
Synonyms: adult female fruitless pIP1 neuron; female P2b neuron; female pIP-a neuron
Parent terms: is a adult fruitless pIP-a neuron; part of female organism

Genes expressed here (1):
- fru (fruitless): (adult stage, in situ reporter) PMID:20832315; (adult stage, in situ reporter) PMID:20832311
